regulation of extracellular exosome assembly
Sus scrofa, Gene Ontology annotations

Any process that modulates the frequency, rate or extent of extracellular vesicular exosome assembly.

Identifier: GO:1903551
Synonyms: regulation of extracellular vesicular exosome assembly
Parent terms: is a regulation of organelle assembly
Regulates: regulates extracellular exosome assembly
Child terms with annotated genes: positive regulation of extracellular exosome assembly (2)
Aspect: biological process
Evidence codes: IEA electronic annotation

Genes annotated directly (1):
- STAM (signal transducing adaptor molecule): involved in, IEA

Further genes annotated to more specific terms (2):
SDC1, SDC4
